Gene set: WP_PARKINSONS_DISEASE
Species: Mus musculus
Database: MSigDB 2026.2.Mm, WikiPathways
Description: Parkinson 39 s disease
Exact source: WP3638

Members (38):
- Apaf1 (apoptotic peptidase activating factor 1)
- Atxn2 (ataxin 2)
- Casp2 (caspase 2)
- Casp3 (caspase 3)
- Casp6 (caspase 6)
- Casp7 (caspase 7)
- Casp9 (caspase 9)
- Ccne1 (cyclin E1)
- Ccne2 (cyclin E2)
- Cycs (cytochrome c, somatic)
- Ddc (dopa decarboxylase)
- Eprs1 (glutamyl-prolyl-tRNA synthetase 1)
- Gpr37 (G protein-coupled receptor 37)
- Htra2 (HtrA serine peptidase 2)
- Lrrk2 (leucine-rich repeat kinase 2)
- Mapk11 (mitogen-activated protein kinase 11)
- Mapk12 (mitogen-activated protein kinase 12)
- Mapk13 (mitogen-activated protein kinase 13)
- Mapk14 (mitogen-activated protein kinase 14)
- Park7 (Parkinson disease (autosomal recessive, early onset) 7)
- Pink1 (PTEN induced putative kinase 1)
- Prkn (parkin RBR E3 ubiquitin protein ligase)
- Septin5 (septin 5)
- Slc6a3 (solute carrier family 6 (neurotransmitter transporter, dopamine), member 3)
- Snca (synuclein, alpha)
- Sncaip (synuclein, alpha interacting protein (synphilin))
- Syt11 (synaptotagmin XI)
- Th (tyrosine hydroxylase)
- Uba1 (ubiquitin-like modifier activating enzyme 1)
- Uba7 (ubiquitin-like modifier activating enzyme 7)
- Ubb (ubiquitin B)
- Ube2g1 (ubiquitin-conjugating enzyme E2G 1)
- Ube2g2 (ubiquitin-conjugating enzyme E2G 2)
- Ube2j1 (ubiquitin-conjugating enzyme E2J 1)
- Ube2j2 (ubiquitin-conjugating enzyme E2J 2)
- Ube2l3 (ubiquitin-conjugating enzyme E2L 3)
- Ube2l6 (ubiquitin-conjugating enzyme E2L 6)
- Uchl1 (ubiquitin carboxy-terminal hydrolase L1)
